GO term: AMP metabolic process
Species: Danio rerio
Database: Gene Ontology annotations
Description: The chemical reactions and pathways involving AMP, adenosine monophosphate.
Identifier: GO:0046033
Synonyms: AMP metabolism
Parent terms: is a purine ribonucleotide metabolic process; is a purine ribonucleoside monophosphate metabolic process
Child terms with annotated genes: AMP biosynthetic process (4)
Aspect: biological process
Evidence codes: IBA biological aspect of ancestor; IEA electronic annotation

Genes annotated directly (6):
- ak3 (adenylate kinase 3): involved in, IBA; IEA
- ampd3a (adenosine monophosphate deaminase 3a): involved in, IBA
- ampd2a (adenosine monophosphate deaminase 2a): involved in, IBA
- ak2 (adenylate kinase 2): involved in, IEA
- ak1 (adenylate kinase 1): involved in, IEA
- ampd2b (adenosine monophosphate deaminase 2b): involved in, IBA

Further genes annotated to more specific terms (4):
adss2, adsl, adss2l, adss1
